PMC9010035-Table2.XLSX-up Sample 1Vs Sample 0-Unnamed 1
Homo sapiens, Enrichr library Rummagene signatures

Study: PMC9010035
Set type: gene sets mined from supplementary tables of open-access papers
Resource: https://rummagene.com/

Labelled up (672):
ABCA1, ABCC3, ABCC5, ABHD4, ACER2, ACKR3, ACSL4, ACTR1A, ACVR2A, ACVR2B, ADAM12, ADAM17, ADAM19, ADAMTS12, ADAT3, ADGRG6, ADGRL4, ADI1, ADM2, AFTPH, AGFG1, AGO3, AGPAT5, AGPS, AJUBA,
AK4, AK4P3, AK6, AKIRIN1, AKR1B10, AKR1B15, AKR1C1, AKR1C2, AKR1C3, AKR1C4, ALDH1L2, AMIGO2, AMIGO3, AMMECR1, ANGPT1, ANKRD1, ANKRD10, ANKRD52, ANP32E, AOX1, AP1AR, AP3S2, APH1B, ARG2, ARHGAP11A,
ARHGAP18, ARHGAP42, ARL15, ARL5A, ARL5B, ARMC9, ARRDC4, ASB3, ASNS, ASPH, ASPN, ATF3, ATF4, ATP10D, ATP6V1G1, ATXN1, AZI2, B3GALT5, BAZ2B, BBX, BEX4, BHMT2, BICC1, BIVM, BMF,
BMI1, BNC2, BNIP2, BNIP3L, BRMS1L, BRWD1, BRWD3, BTBD19, BTBD7, BTBD8, BTF3L4, BZW1, C2CD2, CACUL1, CALD1, CANX, CAP2, CASP3, CASP4, CASP5, CBS, CCDC117, CCDC186, CCN1, CCN2,
CCNJ, CCNL1, CDC34, CDH2, CDK15, CDK17, CDK5RAP3, CDK6, CDKN2A, CDKN2AIP, CDKN2B, CEBPD, CEBPG, CEMIP2, CEP57, CFH, CHAC1, CHD2, CHIC1, CHMP1B, CHORDC1, CIAPIN1, CILK1, CIPC, CITED2,
CLDN12, CLK1, CNNM2, CNOT7, COL11A1, COL24A1, COL4A1, COL5A2, COL7A1, COL8A1, COMMD3-BMI1, CPM, CREBRF, CRYBG1, CSNK1G3, CSRNP1, CTH, CTSC, CUL5, CXCL1, CXCL2, CXCL3, CYP1B1, DAAM1, DCAF7,
DCP2, DCUN1D1, DDIT4, DDX3X, DEDD2, DENND4A, DEXI, DHCR7, DICER1, DNAJB6, DNAJB9, DOCK4, DPH2, DPP4, DTX3L, DUSP16, DUSP3, E2F3, EDEM3, EEF1AKMT3, EEIG1, EGR1, EID3, EIF3J, EIF4B,
EIF5A2, EMC10, ENPP1, ENTPD7, EOGT, EPSTI1, ERBIN, ERI1, ETFDH, ETNK1, ETS1, EVI2A, EVI2B, FAM13B, FAM199X, FAM222B, FAM234B, FAP, FASTKD5, FBXO28, FBXO32, FBXO34, FGF2, FHIP2A, FIBIN,
FIGN, FILIP1L, FJX1, FMC1, FMC1-LUC7L2, FNDC3A, FNDC3B, FOS, FOSB, FRAT2, FRS2, FTH1, FTL, FUT4, FZD2, G3BP2, GAN, GCC2, GCLM, GDF5, GDF6, GFPT1, GFRA1, GJA1, GLRB,
GLS, GMCL1, GMCL2, GNG8, GOLM2, GPR180, GPR75-ASB3, GRAMD2B, GSTM3, GXYLT1, GXYLT2, GYPC, HBP1, HEMK2, HERC6, HERPUD1, HIPK2, HMBOX1, HMGA2, HMGCS1, HNRNPH1, HOXA9, HSPA2, HTATIP2, HYCC2,
IER2, IER3, IFFO2, IFI44, IFI44L, IFIT1, IFIT1B, IFITM1, IFITM2, IFITM3, IFNGR2, IFRD1, IGF1R, IGF2BP1, IGF2BP3, IGIP, IL10RB, IL6, INSIG1, INSIG2, IPMK, IQCJ-SCHIP1, IRAK4, IRF1, ISCA1,
ISCA2, ISG15, IST1, ISY1, ISY1-RAB43, ISYNA1, ITGAV, ITGB8, ITPRIP, JMJD1C, JMY, JPT2, JUN, JUNB, KCNE4, KCNK2, KDM3A, KIF26B, KLF11, KLF4, KLHDC3, KLHL24, KLHL28, KLHL8, LACTB,
LBR, LCLAT1, LCOR, LDHA, LIG4, LMBR1L, LPAR6, LPP, LRIG1, LRP12, LRRC17, LRRC58, LSM11, LTBP2, LURAP1L, LYPD1, LYPLA2, MAPK14, MAPK1IP1L, MAPK6, MAPRE2, MARCKS, MBTD1, MC1R, MCL1,
MDM2, ME1, MED28, MESD, MEST, MFAP2, MFAP3, MGARP, MGST1, MIEF1, MKLN1, MKNK2, MLH3, MNDA, MOAP1, MOSPD1, MPZL1, MRPL36, MRPS35, MSC, MT1X, MT2A, MTMR2, MUC1, MX1,
MX2, N4BP2L2, NAA60, NABP1, NAP1L5, NCOA3, NCOA7, NECTIN2, NEDD4, NEDD9, NEGR1, NEK7, NETO2, NF1, NFKBIZ, NGF, NKRF, NLK, NME7, NNMT, NQO1, NR4A1, NR4A2, NREP, NSUN4,
NUAK1, NUDCD1, NUDT9, NUP50, OAZ2, OGFRL1, OGT, OR5B21, OSTM1, OXSR1, P4HA1, PABPC1, PABPC3, PAICS, PAIP2, PALM2AKAP2, PALS1, PANK3, PANX2, PAPPA, PARP14, PARP9, PCDH9, PCMTD1, PDCD4,
PDHX, PDP1, PELI1, PER1, PEX10, PEX11B, PGRMC2, PHACTR2, PHACTR4, PHF10, PHGDH, PID1, PIKFYVE, PIR, PKIA, PLAGL1, PLEKHA3, PLEKHA8, PLEKHA8P1, PLOD2, PLSCR4, PLXDC2, PLXNC1, PMAIP1, PNPT1,
PNRC2, POLR3F, POMK, PON2, PPAN, PPAN-P2RY11, PPFIBP1, PPIF, PPM1D, PPM1H, PPP1R15B, PPP1R2, PPP1R2B, PPP1R2P1, PPP1R3B, PPP2R1B, PPP3CA, PPP4R2, PPP6C, PPT1, PPT2, PRDM2, PRICKLE2, PSAT1, PTAR1,
PTBP2, PTBP3, PTEN, PTGFR, PTK7, PTP4A1, PTPN12, PTPRJ, PTPRK, PUDP, PVR, PWWP2A, PYHIN1, QKI, QPCT, RAB31, RAB43, RAD50, RANBP2, RANBP6, RAP2C, RASA2, RB1, RBM39, RCAN2,
RCC2, RCN1, REV3L, RFX3, RHOB, RIGI, RLF, RNF182, RNF217, RNF38, RNF44, RO60, RPP14, RSF1, RSL24D1, RUFY2, RUNX1T1, RUNX2, RYBP, SAMHD1, SAMTOR, SAT1, SATB1, SBNO1, SCAMP5,
SCG5, SCML2, SEC24A, SELENOT, SEMA7A, SERPINB7, SERPINE2, SERPINF1, SERTAD3, SESN1, SESN3, SETD5, SETMAR, SGK1, SGPL1, SH3GLB1, SIK1, SIKE1, SINHCAF, SIX4, SKIL, SLC16A1, SLC17A5, SLC18B1, SLC19A2,
SLC25A13, SLC2A1, SLC2A14, SLC2A3, SLC35D2, SLC35F5, SLC39A8, SLC40A1, SLC4A1AP, SLC4A7, SLC6A6, SLC6A9, SLC7A11, SLC7A5, SMAD2, SMARCA5, SMIM13, SMPDL3A, SMYD3, SNAP23, SNTB1, SNU13, SNX12, SNX4, SNX6,
SOCS6, SOD2, SP100, SPARC, SPATS2, SQSTM1, SREK1, SRPX2, SSH1, SSPN, SSR1, STAT1, STAT3, STBD1, STING1, STK4, STK40, STMP1, STX3, STX6, SYPL2, TACSTD2, TAF11, TAF13, TARS1,
TBCEL, TDG, TDRP, TET1, TET2, TET3, TFG, TFPI, TGFB2, TGFBR2, TGIF1, TGIF2, TGM2, THUMPD1, TIMM8B, TLE4, TLNRD1, TMED5, TMEM164, TMEM245, TMEM33, TMEM45A, TMEM64, TMEM9B, TMOD2,
TNFAIP6, TNFRSF10A, TNFRSF10B, TNFRSF10C, TNFRSF10D, TNFRSF1A, TNFSF4, TOMM6, TOX, TRA2B, TRAM1, TRIAP1, TRIB1, TRIB2, TRIB3, TRIL, TRIM34, TRIM52, TRIM6, TSC22D3, TSPAN6, TUFT1, TVP23B, TVP23C, TVP23C-CDRT4,
TXNIP, TXNRD1, UBALD1, UBAP1, UBE2G1, UBE2V2, UBE2Z, UGCG, UPRT, VDR, VLDLR, VMP1, VPS54, WASF1, WEE1, WNT5A, XAF1, XBP1, XPOT, YJEFN3, YOD1, YPEL2, YPEL3, ZBED6, ZBTB18,
ZBTB20, ZC3H10, ZC3HAV1L, ZCCHC3, ZDHHC18, ZFP36, ZFP36L1, ZHX2, ZMAT3, ZMYM2, ZNF281, ZNF35, ZNF473, ZNF48, ZNF518A, ZNF532, ZNF697, ZNF800, ZNF880, ZSWIM4, ZSWIM6, ZZZ3
